GO term: negative regulation of deadenylation-dependent decapping of nuclear-transcribed mRNA
Species: Canis lupus familiaris
Database: Gene Ontology annotations
Description: Any process that stops, prevents, or reduces the frequency, rate or extent of deadenylation-dependent decapping of nuclear-transcribed mRNA.
Identifier: GO:0106289
Parent terms: is a regulation of deadenylation-dependent decapping of nuclear-transcribed mRNA; is a negative regulation of mRNA catabolic process
Regulates: negatively regulates deadenylation-dependent decapping of nuclear-transcribed mRNA
Aspect: biological process
Evidence codes: IEA electronic annotation

Genes annotated directly (1):
- EIF4ENIF1 (eukaryotic translation initiation factor 4E nuclear import factor 1): involved in, IEA
